GO term: glutathione binding
Species: Xenopus tropicalis
Database: Gene Ontology annotations
Description: Binding to glutathione; a tripeptide composed of the three amino acids cysteine, glutamic acid and glycine.
Identifier: GO:0043295
Parent terms: is a anion binding; is a modified amino acid binding; is a oligopeptide binding; is a sulfur compound binding
Aspect: molecular function
Evidence codes: IEA electronic annotation

Genes annotated directly (1):
- gss (glutathione synthetase): enables, IEA
